Organism: Mus musculus
Source: Mouse Genome Informatics, Mammalian Phenotype annotations of single-gene genotypes

Genes whose perturbation gives this phenotype (6):
- Adamts7 (ADAM metallopeptidase with thrombospondin type 1 motif 7): Adamts7<tm1a(KOMP)Wtsi>/Adamts7<tm1a(KOMP)Wtsi> PMID:25843683
- Entpd5 (ectonucleoside triphosphate diphosphohydrolase 5): Entpd5<tm1Rre>/Entpd5<tm1Rre> PMID:19176496
- Ift88 (intraflagellar transport 88): Ift88<Tg737Rpw>/Ift88<Tg737Rpw> PMID:8191288
- Il6 (interleukin 6): Il6<tm1Kopf>/Il6<tm1Kopf> PMID:11120777
- Tnfrsf12a (tumor necrosis factor receptor superfamily, member 12a): Tnfrsf12a<tm1Biib>/Tnfrsf12a<tm1Biib> PMID:16110324
- Tnfrsf1a (tumor necrosis factor receptor superfamily, member 1a): Tnfrsf1a<tm1Imx>/Tnfrsf1a<tm1Imx> PMID:11120777

Phenotype: abnormal oval cell physiology
any functional anomaly of adult liver-specific stem cells; a blast-like cell capable of self renewal and multipotent differentiation, the oval cell is capable of differentiating into mature hepatocytes or cholangiocytes
Identifier: MP:0010042
Synonyms: abnormal adult liver progenitor cell physiology; abnormal hepatic oval cell physiology; abnormal LPC physiology
Parent terms: is a abnormal liver physiology
